CHRNE (Homo sapiens): relations recorded in MSigDB transcription factor motif sets

CHRNE has its expression controlled by MEIS1; MYOD1; MYOG; PITX2; REPIN1; TCF3.